Gene set: Sickle Cell-Ss Disease
Species: Homo sapiens
Database: Harmonizome dataset DisGeNET Gene-Disease Associations
Link: https://www.disgenet.org/browser/0/1/0/C4321477
Set type: disease
Association: gene-disease associations curated from genetic association studies
Measurement: genetic association by data aggregation from genome-wide association and other genetic association studies

Genes (58):
- HBG2 (hemoglobin subunit gamma 2)
- CYP2D6 (cytochrome P450 family 2 subfamily D member 6 (gene/pseudogene))
- RAPGEF5 (Rap guanine nucleotide exchange factor 5)
- HBA2 (hemoglobin subunit alpha 2)
- HLA-DRB1 (major histocompatibility complex, class II, DR beta 1)
- PGF (placental growth factor)
- F5 (coagulation factor V)
- KDM1A (lysine demethylase 1A)
- PPARG (peroxisome proliferator activated receptor gamma)
- HMOX1 (heme oxygenase 1)
- HP (haptoglobin)
- FN1 (fibronectin 1)
- HBA1 (hemoglobin subunit alpha 1)
- CRISP2 (cysteine rich secretory protein 2)
- ICAM4 (intercellular adhesion molecule 4 (Landsteiner-Wiener blood group))
- LGALS3 (galectin 3)
- THBS1 (thrombospondin 1)
- GDF15 (growth differentiation factor 15)
- PPP1R1A (protein phosphatase 1 regulatory inhibitor subunit 1A)
- NHS (NHS actin remodeling regulator)
- UBL4A (ubiquitin like 4A)
- PDE5A (phosphodiesterase 5A)
- OLR1 (oxidized low density lipoprotein receptor 1)
- PC (pyruvate carboxylase)
- ETS1 (ETS proto-oncogene 1, transcription factor)
- AVP (arginine vasopressin)
- UGT1A1 (UDP glucuronosyltransferase family 1 member A1)
- VCAM1 (vascular cell adhesion molecule 1)
- REN (renin)
- TNNI3 (troponin I3, cardiac type)
- SERPINE1 (serpin family E member 1)
- MYB (MYB proto-oncogene, transcription factor)
- HAMP (hepcidin antimicrobial peptide)
- MTHFR (methylenetetrahydrofolate reductase)
- STK3 (serine/threonine kinase 3)
- SCN2A (sodium voltage-gated channel alpha subunit 2)
- CD34 (CD34 molecule)
- CD37 (CD37 molecule)
- MFGE8 (milk fat globule EGF and factor V/VIII domain containing)
- SELP (selectin P)
- GAL3ST1 (galactose-3-O-sulfotransferase 1)
- EDN1 (endothelin 1)
- HBG1 (hemoglobin subunit gamma 1)
- CD36 (CD36 molecule (CD36 blood group))
- ICAM1 (intercellular adhesion molecule 1)
- DECR1 (2,4-dienoyl-CoA reductase 1)
- HBB (hemoglobin subunit beta)
- GSR (glutathione-disulfide reductase)
- ABO (ABO, alpha 1-3-N-acetylgalactosaminyltransferase and alpha 1-3-galactosyltransferase)
- PRSS55 (serine protease 55)
- NFE2L2 (NFE2 like bZIP transcription factor 2)
- FCGR1A (Fc gamma receptor Ia)
- KL (klotho)
- ENTPD1 (ectonucleoside triphosphate diphosphohydrolase 1)
- G6PD (glucose-6-phosphate dehydrogenase)
- SPZ1 (spermatogenic leucine zipper 1)
- SCD (stearoyl-CoA desaturase)
- ANTXR1 (ANTXR cell adhesion molecule 1)
